Organism: Homo sapiens
Source: Gene Ontology annotations
Aspect: molecular function
Evidence codes: IEA electronic annotation

Genes annotated directly: enables, IEA (6):
- FNTA (farnesyltransferase, CAAX box, subunit alpha)
- FNTB (farnesyltransferase, CAAX box, subunit beta)
- PGGT1B (protein geranylgeranyltransferase type I subunit beta)
- PTAR1
- RABGGTA (Rab geranylgeranyltransferase subunit alpha)
- RABGGTB (Rab geranylgeranyltransferase subunit beta)

Further genes annotated to more specific terms (1):
- CHM (CHM Rab escort protein)

GO term: protein prenyltransferase activity
Catalysis of the covalent addition of an isoprenoid group such as a farnesyl or geranylgeranyl group via thioether linkages to a cysteine residue in a protein.
Identifier: GO:0008318
Parent terms: is a prenyltransferase activity; is a catalytic activity, acting on a protein
Child terms with annotated genes: protein farnesyltransferase activity (2); protein geranylgeranyltransferase activity (6)
